Organism: Homo sapiens
Source: DISEASES (Jensen lab), knowledge channel; confidence from 1 to 5

Genes annotated directly (1):
- ATP2C1 (ATPase secretory pathway Ca2+ transporting 1): confidence 5, MedlinePlus

Term: ICD10:L1
